Organism: Drosophila melanogaster
Source: FlyBase phenotype annotations (phenotypic class, or the anatomical structure affected)

Genes whose perturbation gives this phenotype (7):
- dac (dachshund): dac<1> PMID:7821215; dac<3> PMID:7821215
- HnRNP-K (Heterogeneous nuclear ribonucleoprotein K): HnRNP-K<k08305> PMID:11102372
- kis (kismet): kis<1> (somatic clone) PMID:10021337; kis<S> (somatic clone) PMID:10021337
- l(2)05271b: l(2)05271b<05271b> PMID:11102372
- Pcl (Polycomblike): Pcl<3> PMID:6813190; Pcl<1> PMID:6813190
- Ubx (Ultrabithorax): Ubx<MX17> PMID:21115609; Ubx<1> (cell non-autonomous, somatic clone) PMID:12679108
- wg (wingless): wg<l-16> PMID:9338778; wg<P> PMID:9338778

Phenotype: metathoracic metatarsus
First tarsal segment of the metathoracic leg. Proximally, it articulates with the tibia and distally with the second tarsal segment. Its surface is covered with eight longitudinal rows of bristles and with 11 transverse rows of bristles (TR) in the posterior compartment, between rows 1 and 1.
Identifier: FBbt:00004714
Synonyms: metathoracic basitarsus; metathoracic tarsal segment 1; T3 tarsal segment 1; T3 Ts1
Parent terms: is a metatarsus; is a metathoracic tarsal segment
